Compound: METHYPRYLON
Species: Homo sapiens
Database: DGIdb

Targets (16):
- GABRG2 (gamma-aminobutyric acid type A receptor subunit gamma2): positive modulator; ChEMBL
- GABRB2 (gamma-aminobutyric acid type A receptor subunit beta2): positive modulator; ChEMBL
- GABRB1 (gamma-aminobutyric acid type A receptor subunit beta1): positive modulator; ChEMBL
- GABRA5 (gamma-aminobutyric acid type A receptor subunit alpha5): positive modulator; ChEMBL
- GABRE (gamma-aminobutyric acid type A receptor subunit epsilon): positive modulator; ChEMBL
- GABRQ (gamma-aminobutyric acid type A receptor subunit theta): positive modulator; ChEMBL
- GABRA4 (gamma-aminobutyric acid type A receptor subunit alpha4): positive modulator; ChEMBL
- GABRA2 (gamma-aminobutyric acid type A receptor subunit alpha2): positive modulator; ChEMBL
- GABRG1 (gamma-aminobutyric acid type A receptor subunit gamma1): positive modulator; ChEMBL
- GABRA3 (gamma-aminobutyric acid type A receptor subunit alpha3): positive modulator; ChEMBL
- GABRB3 (gamma-aminobutyric acid type A receptor subunit beta3): positive modulator; ChEMBL
- GABRD (gamma-aminobutyric acid type A receptor subunit delta): positive modulator; ChEMBL
- GABRP (gamma-aminobutyric acid type A receptor subunit pi): positive modulator; ChEMBL
- GABRA1 (gamma-aminobutyric acid type A receptor subunit alpha1): positive modulator; ChEMBL, TEND, TTD, TdgClinicalTrial
- GABRA6 (gamma-aminobutyric acid type A receptor subunit alpha6): positive modulator; ChEMBL
- GABRG3 (gamma-aminobutyric acid type A receptor subunit gamma3): positive modulator; ChEMBL
